Organism: Homo sapiens
Source: ChEA3 tissue library, heart
Content: genes co-expressed with the factor in samples of this tissue

Co-expressed genes (300):
SNX20, LBX2, SEC14L4, CHRNB2, RTN4RL2, ADAMTS17, RBP5, DHRS2, NWD1, RGSL1, PABPC5, RP4-673D20.3, FAM227B, RPH3AL, SLC7A4, KRT8P50, FOXD1, TRPM8, KRT8P37, GOLM2P1, RP11-482L11.1, APBA1, MIA2, RP11-578F21.4, AC018442.1,
FKBP1C, MARK2P17, WDR87, MUCL1, RP11-209D20.2, TRPV3, RP11-146F11.3, KRT8P42, FEN1P1, OR2T3, RP11-359P18.7, OR5M7P, FAM186B, RP11-713H12.2, CYP4F22, KRT83, KRT8P13, AC009120.8, FAM170A, VN1R64P, OR2T34, HDGFL1, DRC1, GPR32, OR10G9,
KRT8P34, SLC25A1P1, DBX1, RP11-510M2.4, KRT8P21, SYCN, GPR88, MCHR1, COL6A5, RPL23AP75, WNT4, GLRA4, NMUR2, HSPA8P5, CALHM4, GP1BA, ZNF239, AMER2, BSN, GLB1L3, BANK1, HTN1, ESPNL, OSM, RP11-334L9.1,
TESK2, CYP4F29P, OPRK1, SLC13A3, SH2D4B, TLCD3B, ADAMTS7P3, NFKBID, SPATA33, ELMOD1, RPSAP52, DPY19L2P3, ZNF177, SLC14A2, HOXA11, FIGNL2, SLC6A20, WDFY4, FPR2, SLAMF6, TAGAP, THSD1, PACC1, SORCS2, RGL4,
TTLL11, CYP27C1, RSKR, TTLL10, SLC10A6, ZNF112, ABHD1, C7orf25, MC1R, HOMER2, ZNF350, PTPN6, F2, CTNNA2, STPG1, QTRT2, TMEM218, SLC35D4, SLC35E2A, CCHCR1, DNALI1, ZNF584, GMEB2, PTPRN2, PPP1R1B,
STK31, SYK, NCR3LG1, TMEM200C, NECTIN3, ALOX5AP, KXD1, CUX2, GRID2, OLA1P3, SLC25A38, LRAT, MED19, LRRC8C, CEP128, EVC2, NACAD, IDH3B, BIN2, EPHB6, AGPAT3, SPAG16, APLF, MRPS5, SALL4P5,
NIF3L1, SLC25A25, TRAPPC4, PRKCD, STX11, H4C1, MAPK13, CHST14, LEO1, KRT8P46, ZMIZ2, WDR72, MLLT3, UVRAG, KLHL29, CARD14, EDC4, CFI, RIC3, CLEC16A, PANK2, SLC11A2, HERC2P9, ZNF513, KBTBD6,
CDR2, ZNF414, CPT1C, RSAD2, DIP2A, CYP17A1, PLPP2, NANOG, MYBL1, OSBP2, ERCC6, IFIT2, AC087499.5, INTS7, PKD1P6, RNF19B, RPGR, MOB2, GTPBP1, ROCK1P1, ALG1L1P, NFATC1, ELFN1, FKBP1A, SNW1,
IKZF3, CACTIN, C15orf61, CC2D2A, CSK, CRLF3, RAB3D, WRNIP1, TRAF4, TARBP2, GTF2E2, KIF3C, FAR2P1, NPTXR, GABBR2, SAMD9, CCDC82, AFTPH, WFDC1, B4GALNT2, PLCB2, ZBTB46, STAG3L2, PCGF1, DAPK3,
MTF1, TBCK, RASEF, LGI4, PRDM5, SLC9A6, RIOX2, ADGRA3, ADGRF1, STAB2, RP11-5P22.1, PPIAP25, KEAP1, KAT7, RGS2, EEF1E1, HCLS1, FHOD1, NUP42, SCNM1, RP11-505K9.4, WRAP53, SNX14, TRIM47, C5AR1,
DGKA, RAG2, SMAD7, KDM4A, STAMBP, MEN1, CYP3A5, GCOM1, ZNF639, TAP2, CAPN10, RASSF2, GOLGA6L4, MR1, REXO1L6P, MYD88, MGST1, NUP54, ACSM2B, ACSM2A, PXK, ADH1A, XAF1, PRSS3, SCARA3,
TTC6, TRIM22, RUBCN, SEMA7A, NAB2, SLC9A8, KATNBL1, AGBL4, DTNA, NUDT22, SCRN3, FAM184A, DYNC2I1, ZDHHC18, AC129778.2, SLC6A9, ZNF671, PTPRC, LRRC37A2, IRX3, OPN4, FAIM2, MARF1, TMUB1, PRSS22

Transcription factor: ZNF596 (zinc finger protein 596)
